Organism: Homo sapiens
Source: ChEA3 tissue library, heart
Content: genes co-expressed with the factor in samples of this tissue

Co-expressed genes (300):
NIPSNAP1, RCOR2, MYCN, GYG2, NONO, PFAS, EHMT2, GPC2, C16orf96, ZNF48, CERS1, LIG1, MCM7, DHRS13, TCF3, DKKL1, TRIM28, HAPLN4, PBX4, NUP210, TRIM24, PAFAH1B3, SSRP1, ITM2C, HMGB3,
KDM1A, SMARCB1, HMGN1, MCM2, LPAR2, ZNF74, RNF44, KDM2B, DNMT3A, ZBTB12, CDH3, TMEFF1, IGF2BP2, PRMT6, ZMYM3, CAMSAP3, CPSF1, VANGL2, CTPS2, DDX11, LLGL2, SULT4A1, TDRP, NELFA, PATZ1,
NINL, NLGN3, KPNA2, EEF1G, UNG, MDK, PHF13, SLC5A6, HNRNPC, LRRC61, GGA2, MEX3A, FBXO46, CACHD1, NUDT10, PRXL2B, TSPYL3, SMO, EFNA4, PLPPR3, LMNB1, PRR36, PAICS, MIR1915HG, SMARCA4,
EMID1, CENPVL1, RP11-141O19.1, SALL2, PNMA8A, EFNB3, SPAG5, KCNN1, GDF1, NAT14, TRAPPC6A, DPF1, NUP62, MKS1, CCT2, FGFR3, SOX12, KHDRBS1, PBX2, CRABP2, GPRIN2, SINHCAF, MAGEF1, EFNA3, YBX2,
BIK, TEDC2, PLCXD1, PJA1, KIF2C, PABPN1, DNAAF2, POLDIP3, MACROH2A2, TEKT2, B4GALNT4, GEMIN4, RNPS1, WDR6, KIRREL2, NOLC1, ZNF496, GMNN, SPMIP5, SNRPA, SYNGR3, TIMELESS, MCM6, RMI2, CCAR2,
COL26A1, SAE1, BEX2, ALDH7A1, TMEM9, SLC25A13, NME4, RAB38, C20orf96, RCC2, AUTS2, RPL10A, RNASEH2A, EFTUD2, HAUS1, IGSF3, AMHR2, BLMH, FGD1, SLC25A5, DLG3, SBK1, PGAM1, XRCC6, QPRT,
CDC25A, BEX1, OGDHL, CAD, KIFC1, PCDHA11, NT5C3B, MATCAP1, CELSR3, TYMS, RUVBL1, RAD54L, ELOVL6, NUDT11, MSH6, AKR1A1, CHEK2, STK26, PHF21B, FBL, LRFN1, UBE2C, RIMS3, JPH3, IMPDH2,
RBM15B, ARHGAP39, MAGEL2, NTF4, CDCA5, USP11, CHTF18, HDAC2, MARCKSL1, RPL18, CLDN6, EIF4H, CENPH, LMNB2, SNRNP200, NFRKB, NCAPG2, KMT5C, EPHB3, TTLL4, CDCA4, SPSB4, STRA6, FANCE, CCNB2,
E2F1, SSC4D, BOD1, PSRC1, PAK4, HNRNPK, CNIH2, NLE1, FAM171A2, FBN3, CDCA8, CCNB1, TUBB, SDK1, CFDP1, SYNGAP1, LHFPL1, GAPDH, ENO1, RPS6KA1, INAVA, BUB1B, ZWINT, NLRP2, PASK,
SMARCD1, TLE6, LARS2, USP22, PRKCG, RPS2, PTOV1, RRP1B, TUBB4A, EIF3L, FRAT2, CACNA2D2, SMS, EFNA2, RND2, PYGO2, CDCA7, KHSRP, MYBL2, MSI1, MGAT3, SETDB1, SV2A, ARHGAP19, MTA3,
FOXM1, NPM3, CGNL1, MSH2, RBBP4, WDR86, EDC3, MTF2, DLGAP5, APEX1, ASPNAT, HSPD1, RPL29, GTPBP3, CD24, ERBB3, PCSK4, KISS1R, MOV10, BCL9, HIC2, IFT140, CDC20, MCM3, RPS18,
HSP90AB1, CA11, PTTG1, SF3A2, ZC4H2, GGCT, FBXO17, REM2, RTCB, PAQR6, CDC42BPG, RAVER1, HNRNPUL1, SPATC1L, PLEKHH1, PODXL2, SNRPB, FAAH, ZBBX, USH1G, UBA1, QARS, CHERP, HDGF, SACK1D

Transcription factor: TGIF2 (TGFB induced factor homeobox 2)
